# Translational activity

Organism: Homo sapiens
Source: ImSig immune signatures

Genes (86):
RPLP0 RPL29 RPL6 RPL13 EIF3K RPS20 RPS8 RPL36A RPL19 RPL31 EEF1G RPS6 RPS14 RPL10 RPL27 RPS25 RPS16 RPS3 RPS9 RPL18 RPL15 EEF1B2 UXT RPL37A RPS3A
RPL28 EIF3E RPL37 RPL27A RPL35 RPS17 RPL5 RPL4 RPL8 RPS28 RPL23A RPS21 RPL32 RPL23 RPL38 RPL30 RPS2 EIF3D NACA EIF3G RPS11 EEF1D RPS7 RPS13 RPS29
RPL13A EIF3F FAU RPS15A RPS23 RPL22 SNRPD2 RPL14 RPL18A SNHG8 EEF1A1 RPL11 RPL7A RPS19 RPL7 RPS18 RPL9 PFDN5 RPS5 RACK1 RPL17 RPL10L RPL39 RPS10 RPL35A
RPSA EIF3H RPL34 RPL24 RPL3 RPL12 RPL21 RPS15 RPLP2 SNHG6 RPS27A
